# MutSbeta complex

Organism: Saccharomyces cerevisiae S288C
Source: Gene Ontology annotations
Aspect: cellular component
Evidence codes: IPI physical interaction

A heterodimer involved in binding to and correcting insertion/deletion mutations. In human the complex consists of two subunits, MSH2 and MSH3.

Genes annotated directly (2):
- MSH2 (mismatch repair ATPase MSH2): part of, IPI PMID:8600025; IPI with MSH3 PMID:8805366
- MSH3 (mismatch repair protein MSH3): part of, IPI PMID:8600025; IPI with MSH2 PMID:8805366

Identifier: GO:0032302
Synonyms: MSH2/MSH3 complex
Parent terms: is a mismatch repair complex; is a nuclear protein-containing complex
